Organism: Mus musculus
Source: Alliance of Genome Resources disease annotations
Evidence codes: IEA electronic annotation; TAS traceable author statement

Associated genes (2):
- Vps33b (vacuolar protein sorting 33B): implicated, TAS (Vps33b<tm1.1Arte>) PMID:25947942 | implicated via orthology, IEA based on Vps33B (Dme), vps-33.2 (Cel)
- Vipas39 (VPS33B interacting protein, apical-basolateral polarity regulator, spe-39 homolog): implicated, TAS (Vipas39<tm1c(KOMP)Mbp>) PMID:27435297 | implicated via orthology, IEA based on Vps16B (Dme)

Disease: ARC syndrome
A syndrome that is characterized by congenital joint contractures, renal tubular dysfunction, cholestasis, severe failure to thrive, ichthyosis and a defect in platelet alpha-granule biogenesis and that has material basis in homozygous or compound heterozygous mutation in the VPS33B gene or homozygous or compound heterozygous mutation in the VIPAR gene on chromosome 14q24.3.
Identifier: DOID:0050763
Synonyms: ARCS; arthrogryposis multiplex congenita, renal dysfunction, and cholestasis; arthrogryposis, renal dysfunction, and cholestasis; Arthrogryposis, renal dysfunction and cholestasis (ARC) syndrome; ARTHROGRYPOSIS, RENAL DYSFUNCTION, AND CHOLESTASIS SYNDROME; arthrogryposis-renal dysfunction-cholestasis
Parent terms: is a autosomal recessive disease; is a arthrogryposis multiplex congenita; is a kidney failure; is a cholestasis; is a syndrome
Child terms with annotated genes: arthrogryposis, renal dysfunction, and cholestasis 1 (1); arthrogryposis, renal dysfunction, and cholestasis 2 (1)
